Phenotype: decreased mammary duct terminal end bud number
Species: Mus musculus
Database: Mouse Genome Informatics, Mammalian Phenotype annotations of single-gene genotypes
Description: reduced number of unique club-shaped epithelial structures formed at the tip of the mammary duct at the onset of puberty (approximately 3 weeks of age in mouse) under the action of circulating hormones; normally, TEBs proliferate, ramify, and actively invade the fad pad to allow the formation of a complex branching structure; this process of branching morphogenesis concludes at about 10-12 weeks of age in mouse, when TEBs have traversed the length of the fat pad and a fully developed ductal tree has formed
Identifier: MP:0031174
Synonyms: decreased mammary duct TEB number; reduced mammary duct TEB number; reduced mammary duct terminal end bud number
Parent terms: is a abnormal mammary duct terminal end bud morphology

Genes whose perturbation gives this phenotype (1):
- Brca2 (breast cancer 2, early onset): Brca2<tm2.1Sks>/Brca2<tm1Brd> PMID:35365640
